Organism: Mus musculus
Source: Enrichr library TargetScan microRNA 2017
Set type: predicted targets of a microRNA
Resource: http://www.targetscan.org/

Genes (1626):
2900026A02Rik, Aak1, Abca1, Abca13, Dcc, Abcg2, Abhd13, Abhd17b, Abi1, Ache, Acin1, Acp3, Acsbg1, Acsl1, Acvr1b, Acvr1c, Acvr2a, Acvr2b, Acvrl1, Adamts4, Adamtsl1, Adarb2, Adcy6, Adcyap1, Adgre5,
Adgrf1, Adgrg6, Adipoq, Adra1a, Adra2a, Aen, Afap1l2, Aff2, Afg2a, Agfg2, Ago1, Ago2, Agpat3, Ahcyl2, Ahnak, Ajuba, Ak3, Ak4, Akain1, Akap8, Akirin2, Akt3, Aldh3a2, Aldh3b1, Aldh4a1,
Alg10, Alkbh8, Alpk3, Als2, Amdhd1, Amer1, Amer3, Amigo1, Ankrd12, Ankrd33b, Ankrd35, Antxr2, Ap1s3, Ap2b1, Ap4e1, Aplnr, Aqp3, Aqp7, Arcn1, Arf1, Arhgap32, Arhgap36, Arhgap6, Arhgef10l, Arhgef15,
Arhgef16, Arhgef7, Arih1, Arl1, Arl2bp, Arl3, Arl6, Arl5b, Arl6ip1, Arl8b, Armc1, Armc5, Armc8, Armcx1, Arrb1, Arrdc3, Arrdc4, Art4, Asb1, Asph, Asxl2, Atf6b, Atg14, Atg4d, Atg9a,
Atp10d, Atp1b3, Atp2b1, Atp2b2, Atp4a, Atp6v0a1, Atp8a1, Atxn1, Atxn7, Atxn7l3, Axin1, Axl, B3galt4, B3glct, B4galnt3, B4galt1, Bace1, Bach2, Bag5, Baiap2l1, Baz1b, Baz2a, Bbc3, Bbs9, Bbx,
Bcat1, Bcl11b, Bcl2l13, Bcl2l2, Bcl9, Bend4, Best3, Bet1, Birc3, Bivm, Bmf, Bmp2, Bmp3, Bnc2, Boc, Borcs6, Brf1, Brsk1, Bsn, Btbd1, Btk, C10ORF105, C10ORF55, C11ORF42, C11ORF87,
C11ORF95, C14ORF119, C15ORF56, C15ORF62, C16ORF45, C17ORF102, C17ORF75, C18ORF25, C18ORF63, C1galt1c1, C1ORF115, C1ORF116, C1ORF21, C1qtnf3, C1s1, C21ORF91, C22ORF23, C2ORF71, C2ORF73, C3ORF58, C5ORF63, C5ORF64, C6ORF120, C6ORF132, C7,
C8ORF34, C8ORF46, C9orf72, Ca1, Ca6, Cacna1d, Cacna1e, Cacng2, Cacng4, Cacng7, Cadm3, Calb1, Calcoco1, Calhm1, Caln1, Camk2a, Camkk1, Camkv, CAPN14, Capn15, Capn5, Capn9, Casp2, Casp7, Casr,
Cbl, Cbx5, Cbx6, Ccdc141, Ccdc198, Ccdc50, Ccdc91, Ccdc93, Ccl7, Ccn4, Ccnd1, Ccnd2, Ccnjl, Ccnt2, Ccny, Ccnyl1, Ccpg1, Ccser1, Cd5, Cd59a, Cd72, Cd74, Cd83, Cd99l2, Cdadc1,
Cdc25a, Cdc25b, Cdc42se1, Cdc50a, Cdc50b, Cdh24, Cdh6, Cdh8, Cdk6, Cdkn2b, Cdon, Cdrt4, Cds2, Celsr1, CENPS-CORT, Cep128, Cep41, Cep44, Cep97, Cers3, Cgn, Cgnl1, Cgref1, Chd5, Chmp1a,
Chmp4c, Chrdl1, Chrna2, Chrna9, Chrng, Chst15, CHST6, Chtf8, Churc1, Cidea, Clasp1, Clcn5, Cldn19, Cldn22, Cldn8, Clic6, Clip3, Clk2, Clmn, Clnk, Clybl, Cmtm4, Cnih1, Cnksr2, Cnksr3,
Cnnm2, Cnot3, Cnot4, Cnot8, Cnppd1, Cog3, Cog6, Col15a1, Col22a1, Col4a4, Colgalt1, Cops2, Cops6, Cops7b, Coro2a, Cort, Cpeb3, Cplx1, Cpne8, Cpt1a, Cramp1, Creb3l2, Crhr2, Crispld1, Crkl,
Crot, Crppa, Crtap, Crtc1, Crtc2, Csmd1, Cspp1, Ctnnal1, Ctnnbip1, Ctxn2, Cul3, Cul5, Cux1, Cwc22, Cx3cr1, CXORF38, CXORF40A, Cxxc5, Cyb5b, Cyb5d1, Cylc2, Cyld, Cyp2u1, Cyrib, Cyth1,
D5Ertd579e, D630045J12Rik, Daam2, Dab2ip, Dbndd1, DCAF16, Dcaf17, Dcaf5, Dcp1a, Dcps, Dctn4, Dcun1d5, Ddb2, Ddx17, Ddx31, Ddx3x, Ddx6, Ddx60, Dedd, Dele1, Dennd5a, Deptor, Dffa, Dgat2l6, Dgkd,
Dgke, Dhcr24, Dhrs11, DHRS12, Diaph1, Dido1, Dio2, Dio3, Dip2c, Disc1, Dlc1, Dlg3, Dlg5, Dlgap1, Dlst, Dnaaf3, Dnah5, Dnai4, Dnajb3, Dnajc27, Dnajc30, Dnajc5, Dnmt3a, Dnmt3b, Dock8,
Dock9, Dok6, Dpf1, Dpf2, Dpf3, Dpy19l2, Dpy19l4, Dpysl3, Drc5, Drosha, Dsel, Dst, Dusp21, Dusp4, E2f3, Rho, Ece2, Eda, Edar, Eef2kmt, Eeig2, Efhc2, Efhd2, Efnb1, Efnb2,
Efr3a, Ehbp1l1, Ehf, Eif2ak1, Eif4a1, Eif4ebp3, Eif4enif1, Eif5a2, Elac1, Elf1, Elf4, Elf5, Elk4, Ell3, Elmod2, Eloa, Elovl6, Elovl7, Emilin3, Emp1, Emp2, Emsy, Enox2, Enpp4, Ensa,
Entpd1, Ep300, Epb41l2, Epc2, Epha3, Epha4, Epha5, Epm2a, Epm2aip1, Erbb4, Erc2, Ercc6, Ergic1, Eri1, Erich5, Erlin2, Erp44, Esr1, Esrra, Esrrg, Etnk1, Etv1, Exoc4, Exoc7, Exoc8,
Extl3, Ezh1, Fads1, Fam117b, Fam120c, Fam135a, Fam135b, Fam168b, Fam169a, Fam178b, Fam216b, Fam217b, Fam219a, Fam219b, Fancf, Fastkd2, Fate1, Fbxl19, Fbxl20, Fbxl7, Fbxo11, Fbxo3, Fbxo31, Fbxo32, Fbxw7,
Fcer1g, FCGR1A, FCGR1B, Fcgr2b, Fchsd2, Fcmr, Fcrl5, Fcrl1, Fer1l6, Fermt1, Ffar3, Fga, Fgd3, Fgf14, Fgf9, Fgfr1op2, Fhdc1, Fignl1, Fkrp, Flrt2, Flt1, Flvcr1, Fmn1, Fmnl3, Fmr1,
Fndc5, Fnip1, Foxf1, Foxn2, Foxn3, Foxp1, Foxp2, Foxp4, Foxred1, Fpgt, Fpr2, Frat1, Frmd4a, Frmd5, Fstl4, Fubp3, Fut8, Fut9, Fxr1, Fyb2, Fyco1, Fzd4, G2e3, Gab2, Gabarap,
Gabrg1, Gad1, Galnt11, Galnt7, Gas1, Gata4, Gatad2b, Gba1, GBA3, Gcc1, Rgs16, Gdf11, Gfm2, Gfod1, Gfpt2, Gfra1, Ggcx, Gigyf2, Gimap8, Gjb1, Gjb2, Gk5, Glb1l2, Glg1, Gli2,
Glipr2, Glis3, Glo1, Glp1r, Glra2, Glra3, Gltpd2, Glyr1, Cycs, Gna13, Gnb1l, Gne, Gng12, Gnpda1, Gnrhr, Golga1, Golga3, Golm2, Gpatch4, Gpatch8, Gpc1, Gpr107, Gpr156, Gpr26, Gpr45,
Gpr61, Gpr68, Gpr82, Gpx8, Gramd1c, Greb1, Grem2, Grhl1, Grhl2, Gria1, Gria3, Grik3, Grin2a, Grin2b, Grin3a, Grm6, Grsf1, Gse1, Gsg1l, Gtf2e1, Gtf3c3, Gtpbp1, Gtpbp10, Gucd1, Gucy1a1,
Gucy2c, H3f3b, H6pd, Habp4, Hao1, Hars2, Haus2, Hbegf, Hcfc1r1, Hdac9, Hdhd5, Hdx, Heatr5a, Heca, Helz, Heph, Hephl1, Hgfac, Hhat, Hhex, Hic2, Hip1r, Hipk2, HLA-DQA1, Hmgcll1,
Hnf1a, Hnf4a, Hnrnpa2b1, Hnrnpa3, Hoga1, Hook1, Hook3, Hoxc8, Hoxd8, Hpcal4, Hs2st1, Hs3st4, Hs6st1, Hspbp1, Htr1f, Hvcn1, Hycc1, Hydin, Ice2, Id4, Iffo2, Ifit2, Ifrd2, Igdcc3, Igf1r,
Igf2bp2, Igfbp5, Ikzf1, Ikzf2, Il11, Il13ra1, Il17rd, Il1a, Il1f10, Il1rap, IL26, Il36rn, Il4ra, Il6st, Ildr2, Ilf3, Impa1, Ina, Ints11, Ip6k2, Ipcef1, Ipo5, Ipo7, Ipo9, Ipp,
Iqgap2, Irag1, Irak3, Irf6, Itga1, Itgam, Itgb8, Itih5, Itpripl2, Ivns1abp, Jade1, Jarid2, Jazf1, Jmy, Jph2, Jph3, Kank4, Kat5, Kat6a, Katnip, Kazn, Kbtbd8, Kcna5, Kcna6, Kcnc1,
Elk1, Kcnk10, Kcnk15, Kcnma1, Kcnq1, Kctd10, Kctd16, Kctd21, Kctd7, Kdelr2, Kdm2a, Kdm4a, Kdm7a, KIAA1211, KIAA1522, KIAA1755, Kif1a, Kif1b, Kif3c, Kif6, Kirrel2, Kitl, Klf12, Klf13, Klf14,
Klf16, Klf17, Klf6, Klf8, Klhl1, Klhl13, Klhl21, Klhl28, Klhl33, Klhl42, Kmo, Kmt2c, Knop1, Kpna3, Kptn, Kremen1, Ky, L3mbtl3, Lamc1, Lamc2, Lamp2, Lamtor2, Lancl3, Larp4, Lats2,
Lbh, Lcor, Ldlrad2, Ldlrad4, Lemd3, Lep, Letm1, Lgals9, LGALS9B, LGALS9C, Lgalsl, Lgi2, Lgr4, Lhfpl2, Lhx8, Lif, Limch1, Lin28a, Lin28b, LINC00598, Lingo4, Lmtk2, Lmx1b, Lpar1, Lpl,
Lpp, Lratd2, Lrch1, Lrrc10, Lrrc57, Lrrc59, Lrrc8c, Lrriq3, Lrrk2, Lrrtm3, Lsm11, Lsm12, Lsm14a, Luzp1, Lynx1, Lyrm1, Lyrm2, Macc1, Mad2l1, Maf, Mafb, Mafk, Magt1, Mamdc2, Maml3,
Man2b2, Manea, Map1lc3b, Map2k3, Map2k4, Map3k1, Map3k10, Map3k3, Map3k7cl, Map4k5, Mapk1ip1l, Mapk4, Mapk8ip2, Mapk8ip3, Mapkbp1, Mapt, Maskbp3, Masp1, Matn3, Mavs, Maz, Mblac2, Mbnl1, Mbnl2, Mboat2,
Mboat7, Mbtd1, Mcc, Mcm3, Mcph1, Mctp1, Mctp2, Mcts1, Mcu, Mdga1, Med13, Med22, Med23, Mef2a, Mef2c, Mef2d, Mefv, Megf11, Megf9, Meioc, Mex3a, Mfrp, Mfsd1, Mfsd6, Mga,
Mgat3, Mgat4a, Mgat5b, Mib1, Micall1, Mknk2, Mlana, Mlc1, Mlec, Mllt6, Mmab, Mme, Mmp25, Mn1, Mpzl1, Mrc1, Mrpl2, Mrpl43, Mrtfa, Ms4a2, Msl3, Msr1, mt-Tp, Mta2, Mtarc1,
Mthfr, Mtmr12, Mtmr3, Mtor, Mtpn, Mtr, MTRNR2L1, Mtss2, Muc15, Myh7b, Myl9, Myo6, Myo9b, Myoz3, Naa25, Naa30, Naa38, Naa40, Nagpa, Nalf2, Nat8l, Nav1, Nav3, Nbea, Nceh1,
Nckap1l, Ncoa3, Ncoa4, Ndrg1, Ndrg3, Ndufa6, Nedd4l, Nefl, Neil2, Nell2, Neo1, Nf1, Nfat5, Nfe2l1, Nfix, Nfrkb, Nhlrc2, Ninl, Nipa1, Nipbl, Nkd1, Nkx2-9, Nlrc5, Arc, Notch3,
Nova1, Npas3, Nphp3, Nptxr, Nr1d2, Nrcam, Nrg3, Nrip3, Nsd2, Ntaq1, Ntm, Nuak1, Nudcd3, Nudt12, Nudt16, Nudt7, Nudt9, Nup210, Nxpe3, Nxph3, Nxt2, Ocrl, Onecut2, Oosp2, Opa1,
Opalin, Oprm1, Orc2, Orc4, Osbpl3, Osbpl9, Otc, Otud1, Otulin, P3h2, P4hb, Pabir2, Pakap, Pals1, Papln, Papolb, Pag1, Pappa, Paqr8, Parm1, Parp8, Pax6, Pax7, Pax8, Pbx1, Pcbd1,
Pcbp2, Pcdh9, Pcgf2, Pcmt1, Pcmtd1, Pcsk7, Pctp, Pcyox1, Pcyt1b, Pde4a, Pde6a, Pde6d, Pdik1l, Pdk1, Pdlim2, Pdlim4, Pdpr, Pdzd11, Pex12, Pex13, Pex5, Pgap1, Pgap6, Pggt1b, Pgm2l1,
Pgr, Pgrmc2, Phactr1, Phactr2, Phc3, Phf19, Phf3, Phldb1, Phox2b, Piga, Pigm, Pim2, Pip4k2a, Pip4k2b, Pithd1, Pitpnm3, Pkp4, Pla2g2f, Pla2r1, Plaa, PLAC4, Plag1, Plcb1, Plch1, Plcl1,
Pld1, Plekha2, Plekha5, Plekha6, Plekhb2, Plekhm3, Plet1, Plpp5, Pls1, Plxna1, Pml, Pmpcb, Pnma8a, Pnp, Pnpla5, Poc1a, Poldip3, Polr3h, Pou2f1, Pou3f2, Pou6f1, Ppard, Ppargc1b, Ppip5k2, Ppm1a,
Ppm1j, Ppp1r12b, Ppp1r16b, Ppp1r2, Ppp1r9b, Ppp2ca, Ppp2r1b, Ppp3r2, Pptc7, Praf2, Prcd, Prdm10, Prdm15, Prdm2, Prep, Prima1, Prkaa2, Prkcq, Prom1, Prpf40a, Prpf4b, Prrc2c, Prss21, Prune1, Prxl2b,
Psca, Psen1, Psmc3ip, Psmd7, Ptar1, Ptchd1, Pten, Ptgfr, Ptgs2, Ptk6, Ptpmt1, Ptpn14, Ptpn2, Ptpn3, Ptprr, Ptpru, Pum2, Purb, Pxdc1, Pxdn, Pxn, Tns1, Qki, Qtrt2, Rab11fip2,
Rab12, Rab13, Rab14, Rab27b, Rab31, Rab33b, Rab34, Rab36, Rab39b, Rab5b, Rab9, Rad21, Rad23b, Rad51d, Rag1, Rap2c, Rara, Rasa1, Rassf1, Rassf2, Rassf3, Rassf6, Rbak, Rbfox2, Rbfox3,
Rbl1, Rbl2, Rbm41, Rbm8a, Rbms2, Rbmx, Rc3h1, Rcn1, Rcsd1, Rdh16, Recql5, Repin1, Reps2, Rexo4, Rfwd3, Rfx5, Rfx7, Rhbdd1, Rhebl1, Rictor, Rilp, Rimkla, Rims2, Rit1, Rnf103,
Rnf111, Rnf138, Rnf144a, Rnf144b, Rnf145, Rnf146, Rnf167, Rnf169, Rnf170, Rnf185, Rnf19a, Rnf214, Rnf44, Rora, Rorc, Rptn, Rragd, Rras2, Rrp15, Rsbn1, Rsph4a, Rspo3, Rspo4, Rsrc2, Rsu1,
Rtf1, Runx1t1, Rxfp3, S1pr5, Samd12, Samd5, Samd8, Sap30l, Sass6, Saxo6, Sbf1, Sbspon, Scai, Scamp1, Scamp5, Scara3, Scarb2, SCD5, Scn2b, Scnm1, Scrt2, Sdha, Sdk2, Sec62, Sel1l,
Selenot, Sema4b, Sema4d, Sema6a, Sema6d, Senp1, Senp3, Sla, Septin3, SERPINB3, Serpinb5, Serpinb8, Serpine2, Sertad2, Set, Setd1b, Setx, Sez6l, Sf3b1, Sfrp1, Sgcb, Sgcd, Sgpl1, Sh2d4b, Sh3bgrl2,
Sh3pxd2a, Sh3pxd2b, Sh3tc2, Shisa6, Shisa7, Shisa9, Shisal1, Shox2, Shroom2, Shroom4, Sidt1, Sim2, Siral2, Six1, Slain1, Slain2, Slamf6, Slc12a2, Slc13a3, Slc15a2, Slc16a12, Slc16a9, Slc22a3, Slc22a4, Slc24a1,
Slc24a2, Slc24a4, Gda, Slc25a36, Slc25a44, Slc26a2, Slc26a4, Slc26a9, Slc2a3, Slc30a6, Slc30a8, Slc35a2, Slc35a3, Slc35b1, Slc35e2, SLC35E2B, Slc37a3, Slc38a1, Slc38a6, Slc41a1, Slc44a2, Slc48a1, Slc4a4, Slc52a2, Slc5a7,
Slc6a8, Slc71a2, Slc7a2, Slc7a7, Slc8a1, Slc8a2, Slc8a3, Slc9a5, Slc9a6, Slco2a1, Slco3a1, Slitrk4, Smad2, Smad4, Smchd1, Smg1, Smim12, Smpd1, Snn, Snrk, Sntb1, Sntb2, Snx1, Snx10, Snx19,
Snx31, Socs4, Socs6, Sorcs3, Sort1, Sos1, Sost, Sox4, Sox9, Sp3, Sp4, Sp7, Spag6, Spast, Spata2l, Spata6, Spdef, Spef1, Speg, Spg11, Spred1, Sprn, Spry3, Sptb, Srcin1,
Srd5a2, Srd5a3, Srp72, Srp9, Srpra, Srrm4, Srsf7, Ssh1, Ssr1, Sstr2, St3gal3, St6gal2, St7l, St8sia1, St8sia2, St8sia3, St8sia5, Stac2, STAG3L4, Stam2, Stard13, Stard4, Stard7, Stat3, Stat6,
Stim2, Stk10, Stk33, Stk35, Stk40, Ston1, Strbp, Strn, Stum, Stx3, Stx6, Stxbp5l, Sub1, Suco, Sumo2, Sun1, Sun2, Surf6, Susd2, Suz12, Svip, Syncrip, Syndig1l, Synj2, Synj2bp,
Synpo, Synpo2, Syt12, Syt13, Syt15, Sytl5, Taldo1, Tapt1, Tasor, TAZ, Tbc1d2, Tbc1d22a, Tbc1d23, Tbc1d8b, Tbx18, Tcaf1, Tceanc2, Tcf20, Tcl1, Tead1, Tenm1, Tent4a, Tent5d, Tet2, Tex22,
Tex261, Tfap2c, Tfb1m, Tfe3, Tgfbr1, Tgfbr3, Thap3, Them4, Thg1l, Thpo, Thrb, Thtpa, Tigar, TIGD6, Tinf2, Tlcd1, Tlcd4, Tlr3, Tm4sf1, Tm9sf4, Tmed5, Tmed9, Tmem121b, Tmem125, Tmem127,
Tmem132c, Tmem135, Tmem139, Tmem167b, Tmem201, Tmem218, Tmem229b, Tmem232, Tmem237, Tmem26, Tmem263, Tmem39a, Tmem39b, Tmem47, Tmem50b, Tmem71, Tmem86a, Tmem8b, Tmem94, Tmpo, Tmprss15, Tmprss5, Tmub2, Tnc, Tnfaip8,
Tnfrsf8, Tnfsf4, Tnik, Tnni1, Tnpo3, Tns3, Tomm20, Tomm70a, Tor1aip2, Tpcn2, Tpd52, Tph2, Tpk1, Tppp, Tpr, Tra2b, Trak2, Trarg1, Trdmt1, Trdn, Treml2, Triap1, Trim25, Trim27, Trim33,
Trim50, Trim54, Trim56, Trim62, Trim71, Trip12, Trmt9b, Trp53inp1, Tshz2, Tslp, Tspan11, Tspan12, Tspan15, Tspo2, Ttc14, Ttc33, Ttf2, Ttll2, Ttpal, Tub, Tulp4, TVP23C, TVP23C-CDRT4, Twf2, Txlna,
Txnrd1, Tyro3, U2surp, Ube2i, Ube2k, Ube2ql1, Ube2z, Ube3a, Ubn2, Ubp1, Ubr3, Ubr7, Uchl5, Uck2, Uevld, Ufd1, Uhmk1, Unc13a, Unc50, Unc5b, Unc5c, Unc5d, Upf2, Uqcc1, Uqcrq,
Urb1, Usp18, Usp28, Usp31, Usp37, Usp40, Usp46, Usp47, Usp48, Uvrag, Vangl1, Vapb, Vcf1, Vdac1, Vipas39, Vma21, Vps13c, Vps26b, Vps37a, Vps50, Vsir, Vwa1, Vwa5b1, Wbp2, Wdr26,
Wdr3, Wdr43, Wdr45, Wdr72, Wdr77, Wdr82, Wee2, Wfdc5, Wipf1, Wiz, Wnt2, Wnt5a, Wwox, Wwp1, Wwp2, Xcl1, Xkr9, Xpo4, Xrn1, Yaf2, Ybx2, Yeats2, Yod1, Ywhah, ZACN,
Zbtb33, Zbtb38, Zbtb44, Zc2hc1c, Zc3h12b, Zc3h12c, Zc3h7b, Zcchc18, Zcchc24, Zcchc7, Zdhhc13, Zdhhc20, Zdhhc21, Zdhhc3, Zdhhc5, Zfhx4, Zfp148, Zfp182, Zfp185, Zfp202, Zfp24, Zfp281, Zfp346, Zfp354a, Zfp42,
Zfp618, Zfp629, Zfp641, Zfp654, Zfp704, Zfp784, Zfp787, Zfp91, Zfyve1, Zhx3, Zmat4, Zmym2, ZNF180, ZNF189, ZNF275, ZNF286A, ZNF286B, ZNF362, ZNF395, ZNF471, ZNF605, ZNF660, ZNF80, Znrf1, Zscan29

Gene list: mmu-miR-188-5p
